Gene list: XIRP2
Species: Homo sapiens
Database: Harmonizome dataset Pathway Commons Protein-Protein Interactions
Description: xin actin binding repeat containing 2.  (NCBI Entrez Gene Database, 129446)
Link: http://www.ncbi.nlm.nih.gov/gene/129446
Set type: interacting protein
Association: protein-protein associations from low-throughput or high-throughput protein-protein interaction data
Measurement: association by data aggregation

Genes (9):
DYSF FLNC NEK9 RAD21 KRT4 NEBL NSMAF NEB LRRK2
